Organism: Mus musculus
Source: Alliance of Genome Resources curated wild-type expression
Aspect: anatomical structure

Genes expressed here (103):
- Adamts10 (ADAM metallopeptidase with thrombospondin type 1 motif 10): (TS25, RNA in situ) PMID:15355968; (TS23, RNA in situ) PMID:15355968
- Alcam (activated leukocyte cell adhesion molecule): (TS20, RNA in situ) PMID:41253813; (TS21, RNA in situ) PMID:41253813
- Aldh1a2 (aldehyde dehydrogenase family 1, subfamily A2): (TS19, RNA in situ) PMID:41253813; (TS20, RNA in situ) PMID:41253813; 1 more
- Alx1 (ALX homeobox 1): (TS23, RNA in situ) PMID:29122676
- Alx4 (aristaless-like homeobox 4): (TS15, RNA in situ) PMID:16892173
- Arl13b (ADP-ribosylation factor-like 13B): (TS15, immunohistochemistry) PMID:34211969
- AW551984 (expressed sequence AW551984): (TS20, RNA in situ) PMID:28363736
- Bcl11b (B cell leukemia/lymphoma 11B): (TS24, immunohistochemistry) PMID:25511173; (TS22, immunohistochemistry) PMID:25511173
- Bmp2 (bone morphogenetic protein 2): (TS21, RNA in situ) PMID:7577436
- Bmp4 (bone morphogenetic protein 4): (TS19, RNA in situ) PMID:41253813
- Casz1 (castor zinc finger 1): (TS20, RNA in situ) PMID:41253813; (TS21, RNA in situ) PMID:41253813
- Cd44 (CD44 antigen): (TS20, RNA in situ) PMID:33013468
- Cdh1 (cadherin 1): (TS17, immunohistochemistry) PMID:26661618
- Cdon (cell adhesion associated, oncogene regulated): (TS23, RNA in situ) PMID:10974670; (TS25, RNA in situ) PMID:10974670
- Chd7 (chromodomain helicase DNA binding protein 7): (TS20, RNA in situ) PMID:16207732
- Col5a2 (collagen, type V, alpha 2): (TS20, RNA in situ) PMID:1297453
- Ctnnb1 (catenin beta 1): (TS15, immunohistochemistry) PMID:21070765; (TS20, western) PMID:29852132
- Cxcl12 (C-X-C motif chemokine ligand 12): (TS20, RNA in situ) PMID:10479460; (TS20, RNA in situ) PMID:32193486
- Dipk2a (divergent protein kinase domain 2A): (TS22, RNA in situ) PMID:18651652
- Dkk1 (dickkopf WNT signaling pathway inhibitor 1): (TS21, RNA in situ) PMID:16195809; (TS21, RNA in situ) PMID:16730481; 1 more
- Dkk2 (dickkopf WNT signaling pathway inhibitor 2): (TS21, RNA in situ) PMID:16195809
- Dkk3 (dickkopf WNT signaling pathway inhibitor 3): (TS20, RNA in situ) PMID:16195809; (TS21, RNA in situ) PMID:16195809
- Dlx5 (distal-less homeobox 5): (TS20, RT-PCR) PMID:29852132
- Egfl7 (EGF-like domain 7): (TS21, RNA in situ) PMID:14592969
- En1 (engrailed 1): (TS20, RNA in situ) PMID:41253813; (TS21, RNA in situ) PMID:41253813
- Epha7 (Eph receptor A7): (TS20, immunohistochemistry) PMID:10640695; (TS22, immunohistochemistry) PMID:10640695
- Ephb3 (Eph receptor B3): (TS21, RNA in situ) PMID:8947026
- Fgf10 (fibroblast growth factor 10): (TS17, immunohistochemistry) PMID:26661618
- Fgf7 (fibroblast growth factor 7): (TS22, RNA in situ) PMID:7655084; (TS24, RNA in situ) PMID:7655084
- Fn1 (fibronectin 1): (TS20, immunohistochemistry) PMID:8937746
- Foxp1 (forkhead box P1): (TS20, immunohistochemistry) PMID:26969076; (TS22, RNA in situ) PMID:26969076; 3 more
- Foxp2 (forkhead box P2): (TS20, RNA in situ) PMID:26969076; (TS22, RNA in situ) PMID:26969076; 2 more
- Frzb (frizzled-related protein): (TS20, RNA in situ) PMID:9671940
- Gata2 (GATA binding protein 2): (TS20, RNA in situ) PMID:41253813
- Gli1 (GLI-Kruppel family member GLI1): (TS22, RNA in situ) PMID:22178118; (TS20, RNA in situ) PMID:22178118
- Gli2 (GLI-Kruppel family member GLI2): (TS22, RNA in situ) PMID:22178118
- Gli3 (GLI-Kruppel family member GLI3): (TS22, RNA in situ) PMID:22178118
- Gpc4 (glypican 4): (TS21, RNA in situ) PMID:7657705
- H1f10 (H1.10 linker histone): (TS21, immunohistochemistry) PMID:28766996
- Has1 (hyaluronan synthase 1): (TS23, immunohistochemistry) PMID:24057227
- Has2 (hyaluronan synthase 2): (TS23, immunohistochemistry) PMID:24057227
- Has3 (hyaluronan synthase 3): (TS23, immunohistochemistry) PMID:24057227
- Hdac3 (histone deacetylase 3): (TS21, RNA in situ) PMID:20979029
- Hlx (H2.0-like homeobox): (TS22, RNA in situ) PMID:8901056
- Hoxd1 (homeobox D1): (TS20, RNA in situ) PMID:11731253; (TS21, RNA in situ) PMID:11731253
- Hspg2 (perlecan (heparan sulfate proteoglycan 2)): (TS21, RNA in situ) PMID:9337134
- Lef1 (lymphoid enhancer binding factor 1): (TS20, RNA in situ) PMID:41253813
- Lepr (leptin receptor): (TS22, RNA in situ) PMID:10711499; (TS20, RNA in situ) PMID:10711499; 1 more
- Lmx1b (LIM homeobox transcription factor 1 beta): (TS20, RT-PCR) PMID:29852132
- Lrp1 (low density lipoprotein receptor-related protein 1): (TS23, RNA in situ) PMID:7514554
- Mapk1 (mitogen-activated protein kinase 1): (TS17, immunohistochemistry) PMID:26661618; (TS20, western) PMID:29852132
- Mapk14 (mitogen-activated protein kinase 14): (TS20, western) PMID:29852132
- Mapk3 (mitogen-activated protein kinase 3): (TS17, immunohistochemistry) PMID:26661618; (TS20, western) PMID:29852132
- Mapk8 (mitogen-activated protein kinase 8): (TS17, immunohistochemistry) PMID:26661618
- Mapk9 (mitogen-activated protein kinase 9): (TS17, immunohistochemistry) PMID:26661618
- Mdk (midkine): (TS22, immunohistochemistry) PMID:7867507; (TS21, RNA in situ) PMID:7867507
- Mki67 (antigen identified by monoclonal antibody Ki 67): (TS21, immunohistochemistry) PMID:28766996
- Myod1 (myogenic differentiation 1): (TS20, immunohistochemistry) PMID:26969076
- Nr3c1 (nuclear receptor subfamily 3, group C, member 1): (TS20, RNA in situ) PMID:8071426
- P4ha3 (procollagen-proline, 2-oxoglutarate 4-dioxygenase (proline 4-hydroxylase), alpha polypeptide III): (TS22, RNA in situ) PMID:41999892
- Pak1ip1 (PAK1 interacting protein 1): (TS21, RNA in situ) PMID:23935987
- Palld (palladin, cytoskeletal associated protein): (TS22, RNA in situ) PMID:18924229
- Pax7 (paired box 7): (TS20, RNA in situ) PMID:41253813; (TS21, RNA in situ) PMID:41253813
- Pcgf6 (polycomb group ring finger 6): (TS17, RNA in situ) PMID:12167161
- Pdgfra (platelet derived growth factor receptor, alpha polypeptide): (TS22, knock-in reporter) PMID:25884589; (TS22, immunohistochemistry) PMID:25884589
- Penk (preproenkephalin): (TS23, RNA in situ) PMID:29122676
- Prrx1 (paired related homeobox 1): (TS22, immunohistochemistry) PMID:11747080; (TS20, RNA in situ) PMID:1383943
- Prrx2 (paired related homeobox 2): (TS22, RNA in situ) PMID:1680375
- Ptch2 (patched 2): (TS18, RNA in situ) PMID:34979374
- Ptn (pleiotrophin): (TS22, immunohistochemistry) PMID:7867507
- Runx2 (runt related transcription factor 2): (TS20, RT-PCR) PMID:29852132
- Scube3 (signal peptide, CUB domain, EGF-like 3): (TS17, knock-in reporter) PMID:20957652
- Scx (scleraxis scleraxis bHLH transcription factor): (TS20, RNA in situ) PMID:26969076; (TS21, RNA in situ) PMID:26969076; 1 more
- Sdc1 (syndecan 1): (TS22, immunohistochemistry) PMID:7867507
- Sfrp2 (secreted frizzled-related protein 2): (TS23, RNA in situ) PMID:9739103
- Sim1 (single-minded family bHLH transcription factor 1): (TS21, RNA in situ) PMID:41253813
- Slitrk6 (SLIT and NTRK-like family, member 6): (TS21, RNA in situ) PMID:14643680
- Smad1 (SMAD family member 1): (TS21, immunohistochemistry) PMID:29852132; (TS20, western) PMID:29852132; 1 more
- Smad5 (SMAD family member 5): (TS21, immunohistochemistry) PMID:29852132; (TS17, immunohistochemistry) PMID:26661618; 1 more
- Smad9 (SMAD family member 9): (TS17, immunohistochemistry) PMID:26661618; (TS20, western) PMID:29852132; 1 more
- Smarca4 (SWI/SNF related, matrix associated, actin dependent regulator of chromatin, subfamily a, member 4): (TS20, RNA in situ) PMID:7904967
- Sox11 (SRY (sex determining region Y)-box 11): (TS21, RNA in situ) PMID:9632656
- Sox2 (SRY (sex determining region Y)-box 2): (TS17, immunohistochemistry) PMID:26661618
- Sox8 (SRY (sex determining region Y)-box 8): (TS17, knock-in reporter) PMID:19638316
- Sox9 (SRY (sex determining region Y)-box 9): (TS24, immunohistochemistry) PMID:41850652
- Stra6 (stimulated by retinoic acid gene 6): (TS18, RNA in situ) PMID:8792610
- Synpo2l (synaptopodin 2-like): (TS20, immunohistochemistry) PMID:21948713
- Tead1 (TEA domain family member 1): (TS20, RNA in situ) PMID:8702974
- Tead2 (TEA domain family member 2): (TS20, RNA in situ) PMID:8702974
- Tead3 (TEA domain family member 3): (TS25, RNA in situ) PMID:9671946; (TS23, RNA in situ) PMID:9671946
- Tfap2a (transcription factor AP-2, alpha): (TS21, RNA in situ) PMID:12711551; (TS20, RNA in situ) PMID:14572467
- Tfap2b (transcription factor AP-2 beta): (TS20, RNA in situ) PMID:14572467; (TS21, RNA in situ) PMID:12711551
- Tfap2c (transcription factor AP-2, gamma): (TS21, RNA in situ) PMID:12711551
- Tgfbi (transforming growth factor, beta induced): (TS24, RNA in situ) PMID:10913330
- Tmtc3 (transmembrane and tetratricopeptide repeat containing 3): (TS20, knock-in reporter) PMID:21956870
- Trps1 (transcriptional repressor GATA binding 1): (TS23, RNA in situ) PMID:22427063; (TS22, RNA in situ) PMID:22427063
- Tubg1 (tubulin, gamma 1): (TS15, immunohistochemistry) PMID:34211969
- Tubg2 (tubulin, gamma 2): (TS15, immunohistochemistry) PMID:34211969
- Twist1 (twist basic helix-loop-helix transcription factor 1): (TS26, RNA in situ) PMID:8573722; (TS21, RNA in situ) PMID:7589808
- Twist2 (twist basic helix-loop-helix transcription factor 2): (TS21, RNA in situ) PMID:7589808
- Wnt16 (WNT family member 16): (TS20, RNA in situ) PMID:41253813; (TS21, RNA in situ) PMID:41253813
- Wnt5a (WNT family member 5A): (TS21, RNA in situ) PMID:41253813; (TS19, RNA in situ) PMID:41253813
- Zeb2 (zinc finger E-box binding homeobox 2): (TS22, RNA in situ) PMID:16957952

Further genes annotated to more specific terms (185):
Id4, Efna5, Lmo4, Col6a1, Mir376c, Vcl, Satb2, Cldn5, Ncam1, Six2, Col3a1, Ihh, Traf4, Septin5, Pomc, Tbx15, Tcf7l1, Col1a1, Pclaf, Plod2, Spred2, Rdh10, Pitx1, Hsp90aa1, Col1a2,
Msx1, Id1, Bmp7, Postn, Elk3, Map1b, Rab3il1, P3h3, Gata6, Fscn1, Lhx8, Pkp3, Eya1, Msx2, Gata3, Gas1, Ranbp1, Frem1, Klf4, Slc2a4, Usp4, Id2, Arhgef10l, Tbx4, Mid2,
Six1, Barx1, Lingo2, Flrt3, Pdgfc, Ptprz1, Htr2a, Tgfb3, Kdr, Phactr4, Foxf2, Rarb, Nr2f1, Zbtb16, Crabp1, Inhba, Tgfb1, Etv4, Spry2, Limk1, Fzd1, Zeb1, Rxrg, Rara, Ptch1,
Alx3, Pbx3, Btrc, Bcl11a, Flrt2, Dmd, Fgfr2, Gtf2ird1, Wnt3a, Pax3, Mta1, Mid1, Mmp14, Hgf, Dmp1, Flnb, Tulp3, Dach1, Nog, Lgr5, Rab23, Carm1, Foxd3, Vegfd, Hspa8,
Vim, Sox10, Fras1, Gja1, Mgp, Rarg, Lsm14b, Cxcr4, Axin1, Cyp26a1, Or2c1, Erbb4, Myc, Ccn2, Myo1b, Osr2, Tor1aip2, Tmsb10, Dact3, Itgb5, Maob, Htr2b, Dvl3, Nfatc1, Syne2,
Numa1, Myog, Daam2, Pgk1, Tbx5, Lrrfip2, Sorbs1, Fgfr1, Nr2f2, Enpp2, Tcf7, Smo, Spry4, Sema3a, Mkx, Dnaja1, Magi1, Tbx2, Ift88, Dusp6, Foxc2, Kat6b, Eps8, Dact1, Timp2,
Ntn3, Tmem26, Il11ra2, Rbp1, Tbx22, Dvl2, Tbx3, Epb41, Fgf3, Shox2, Frem2, Fzd7, Mmrn1, Slk, Gpc6, Crabp2, Reln, Slain2, Pax9, Lgals1, Dlx3, Lhx6, Nkx3-2, Tgfbr2, Neo1,
Axin2, Ocrl, Irx3, Enah, Evi5, Exoc1, Map2, Leo1, Id3, Sp7

Structure: face mesenchyme
Identifier: EMAPA:35337
Parent terms: part of head mesenchyme; part of face
Child terms with annotated genes: facial prominence mesenchyme (223)
